# positive regulation of cardiocyte differentiation

Organism: Rattus norvegicus
Source: Gene Ontology annotations
Aspect: biological process
Evidence codes: IEA electronic annotation; ISO sequence orthology

Any process that activates or increases the frequency, rate or extent of cardiocyte differentiation.

Genes annotated directly (3):
- Abi3bp (ABI family member 3 binding protein): involved in, IEA
- Mir133a1 (microRNA 133a-1): involved in, ISO
- Mir3582 (microRNA 3582): involved in, ISO

Further genes annotated to more specific terms (20):
- Wnt3a (Wnt family member 3A)
- Mir1a-1 (microRNA 1a-1)
- Tbx5 (T-box transcription factor 5)
- Mir499a (microRNA 499a)
- Tgfb1 (transforming growth factor, beta 1)
- Bmp4 (bone morphogenetic protein 4)
- Myocd (myocardin)
- Kat2a (lysine acetyltransferase 2A)
- Tgfb2 (transforming growth factor, beta 2)
- Nkx2-5 (NK2 homeobox 5)
- Dhx36 (DEAH-box helicase 36)
- Mir204 (microRNA 204)
- Gsk3b (glycogen synthase kinase 3 beta)
- Trpv1 (transient receptor potential cation channel, subfamily V, member 1)
- Mef2c (myocyte enhancer factor 2C)
- Mir145 (microRNA 145)
- Arrb2 (arrestin, beta 2)
- Efnb2 (ephrin B2)
- Mir1 (microRNA 1)
- Gper1 (G protein-coupled estrogen receptor 1)

Identifier: GO:1905209
Synonyms: positive regulation of cardiac cell differentiation; positive regulation of heart cell differentiation; up regulation of cardiac cell differentiation; up regulation of cardiocyte differentiation; up regulation of heart cell differentiation; up-regulation of cardiac cell differentiation
Parent terms: is a positive regulation of cell differentiation; is a positive regulation of multicellular organismal process; is a regulation of cardiocyte differentiation
Regulates: positively regulates cardiocyte differentiation
Child terms with annotated genes: positive regulation of cardioblast differentiation (4); positive regulation of cardiac vascular smooth muscle cell differentiation (2); positive regulation of cardiac muscle cell differentiation (14)
